15832406-Table5
Homo sapiens, Harmonizome dataset GeneSigDB Published Gene Signatures

Study: PMID:15832406
Link: http://genesigdb.org/genesigdb/signaturedetail.jsp?signatureId=15832406-Table5
Set type: PubMedID
Association: gene-PubMedID associations by PubMedID of publication reporting gene signature
Measurement: association by data aggregation

Genes (18):
DMBT1, CDC20, GPRC5A, DHX8, HSPG2, PHLDA2, RRM2, LDLR, OLFM4, RBM10, MALL, CEACAM5, SLC16A3, MDK, CD55, CNNM4, SERPINB5, CEACAM6
